Relations of Homo sapiens MIR29A in curated interaction databases, through Pathway Commons

MIR29A interacts with AGO2 (BioGRID) [PMID 29807108]; AIMP2 (BioGRID) [PMID 28431233]; APOBEC3B (BioGRID) [PMID 28431233]; AQR (BioGRID) [PMID 28431233]; ATF1 (BioGRID) [PMID 28431233]; C1QBP (BioGRID) [PMID 28431233]; CPSF1 (BioGRID) [PMID 28431233]; CPSF6 (BioGRID) [PMID 28431233]; DARS1 (BioGRID) [PMID 28431233]; DDX1 (BioGRID) [PMID 28431233]; DDX21 (BioGRID) [PMID 28431233]; DDX3X (BioGRID) [PMID 28431233]; DHX36 (BioGRID) [PMID 28431233]; DHX37 (BioGRID) [PMID 28431233]; EIF2AK2 (BioGRID) [PMID 28431233]; ELAVL1 (BioGRID) [PMID 23901138]; EPRS1 (BioGRID) [PMID 28431233]; FAM98A (BioGRID) [PMID 28431233]; FUS (BioGRID) [PMID 28431233]; HARS2 (BioGRID) [PMID 28431233]; HNRNPA0 (BioGRID) [PMID 28431233]; HNRNPA1 (BioGRID) [PMID 28431233]; HNRNPA2B1 (BioGRID) [PMID 28431233]; HNRNPA3 (BioGRID) [PMID 28431233]; HNRNPF (BioGRID) [PMID 28431233].
MIR29A interacts with HNRNPH1 (BioGRID) [PMID 28431233]; HNRNPH2 (BioGRID) [PMID 28431233]; HNRNPH3 (BioGRID) [PMID 28431233]; HNRNPK (BioGRID) [PMID 28431233]; HNRNPL (BioGRID) [PMID 28431233]; HNRNPM (BioGRID) [PMID 28431233]; HNRNPR (BioGRID) [PMID 28431233]; IARS1 (BioGRID) [PMID 28431233]; IGF2BP1 (BioGRID) [PMID 28431233]; IGF2BP2 (BioGRID) [PMID 28431233]; IGF2BP3 (BioGRID) [PMID 28431233]; KARS1 (BioGRID) [PMID 28431233]; KNOP1 (BioGRID) [PMID 28431233]; LARP7 (BioGRID) [PMID 28431233]; LARS1 (BioGRID) [PMID 28431233]; LIN28A (BioGRID) [PMID 28431233]; LIN28B (BioGRID) [PMID 28431233]; LRPPRC (BioGRID) [PMID 28431233]; MARS1 (BioGRID) [PMID 28431233]; MATR3 (BioGRID) [PMID 28431233]; NOL6 (BioGRID) [PMID 28431233]; NONO (BioGRID) [PMID 28431233]; NUDT21 (BioGRID) [PMID 28431233]; PDCD11 (BioGRID) [PMID 28431233]; PRMT1 (BioGRID) [PMID 28431233].
MIR29A interacts with PTBP1 (BioGRID) [PMID 28431233]; PTBP3 (BioGRID) [PMID 28431233]; PUF60 (BioGRID) [PMID 28431233]; PUM1 (BioGRID) [PMID 28431233]; RARS1 (BioGRID) [PMID 28431233]; RBFOX2 (BioGRID) [PMID 28431233]; RBM14 (BioGRID) [PMID 28431233]; RBM14-RBM4 (BioGRID) [PMID 28431233]; RBM4 (BioGRID) [PMID 28431233]; RBM45 (BioGRID) [PMID 28431233]; RBM47 (BioGRID) [PMID 28431233]; RBMS1 (BioGRID) [PMID 28431233]; RBMS2 (BioGRID) [PMID 28431233]; RTCB (BioGRID) [PMID 28431233]; SF3B1 (BioGRID) [PMID 28431233]; SF3B2 (BioGRID) [PMID 28431233]; SF3B3 (BioGRID) [PMID 28431233]; SF3B4 (BioGRID) [PMID 28431233]; SFPQ (BioGRID) [PMID 28431233]; SPOUT1 (BioGRID) [PMID 28431233]; STRBP (BioGRID) [PMID 28431233]; SUGP2 (BioGRID) [PMID 28431233]; SYMPK (BioGRID) [PMID 28431233]; SYNCRIP (BioGRID) [PMID 28431233]; TAF15 (BioGRID) [PMID 28431233].
MIR29A interacts with TENT2 (BioGRID) [PMID 28431233]; TIAL1 (BioGRID) [PMID 28431233]; TRA2B (BioGRID) [PMID 28431233]; TRIM25 (BioGRID) [PMID 28431233]; TRIM71 (BioGRID) [PMID 28431233]; UPF1 (BioGRID) [PMID 28431233]; USP36 (BioGRID) [PMID 28431233]; UTP20 (BioGRID) [PMID 28431233]; YBX1 (BioGRID) [PMID 28431233]; YBX3 (BioGRID) [PMID 28431233]; ZC3H7A (BioGRID) [PMID 28431233]; ZC3H7B (BioGRID) [PMID 28431233]; ZNF346 (BioGRID) [PMID 28431233].